# commitment of neuronal cell to specific neuron type in forebrain (GO:0021902)

Organism: Homo sapiens
Source: miEAA, GO Annotations indirect mature

microRNAs (8):
hsa-miR-6777-5p, hsa-miR-7151-5p, hsa-miR-3162-3p, hsa-miR-15b-5p, hsa-miR-542-5p, hsa-miR-6889-5p, hsa-miR-6777-3p, hsa-miR-181c-3p
